PMC2806370__F2
Homo sapiens, Harmonizome dataset PFOCR Pathway Figure Associations 2023

Cell cycle pathway gene expression (Pathway Figure Optical Character Recognition, )

Study: PMC2806370
Link: https://pfocr.wikipathways.org/figures/PMC2806370__F2.html
Set type: pathway

Genes (85):
CCNE1, CCNE2, RB1, CDC16, SKP1, TGFB1, CDC23, SKP2, APC2, GADD45A, CDC7, EP300, E2F4, MPEG1, BUB3, HDAC6, TGFBR3, CDKN1B, TP53, MCM3, ATR, MDM2, PKMYT1, ANAPC11, ANAPC10,
RBL1, CCNB1, CDC25A, CHEK1, CDC20, WEE1, ATM, ESPL1, CDH1, TGFB2, BUB1B, PLK1, CHEK2, E2F3, CDK2, TGFBR2, PTTG2, E2F1, ANAPC1, CCNB3, YWHAG, CDK4, MCM4, HDAC3, SMAD3,
HDAC2, CCND1, SMC1A, GSK3B, HDAC4, PTTG1, MCM2, CCNH, ABL1, ANAPC4, CCNA2, UBE2F, CDC27, HDAC1, CDC6, CDC25C, BUB1, TBC1D8, E2F2, SMAD4, CCND3, CDC14A, E2F5, MCM6, CDK6,
PRKDC, E2F6, CCND2, MCM7, BMP2, CDKN1A, CCNB2, PCNA, ANAPC7, CCNA1
